microRNA set: CALM1
Species: Homo sapiens
Database: miEAA, miRTarBase mature

microRNAs (89):
- hsa-let-7c-3p
- hsa-let-7f-5p
- hsa-miR-1-3p
- hsa-miR-122b-3p
- hsa-miR-1250-3p
- hsa-miR-1276
- hsa-miR-129-5p
- hsa-miR-1305
- hsa-miR-1324
- hsa-miR-142-3p
- hsa-miR-142-5p
- hsa-miR-1468-3p
- hsa-miR-1915-5p
- hsa-miR-196a-5p
- hsa-miR-196b-5p
- hsa-miR-19a-3p
- hsa-miR-19b-3p
- hsa-miR-21-3p
- hsa-miR-3123
- hsa-miR-3148
- hsa-miR-3163
- hsa-miR-340-5p
- hsa-miR-3680-3p
- hsa-miR-382-3p
- hsa-miR-382-5p
- hsa-miR-4311
- hsa-miR-4453
- hsa-miR-450b-5p
- hsa-miR-4538
- hsa-miR-4639-5p
- hsa-miR-4659a-3p
- hsa-miR-4659b-3p
- hsa-miR-4662a-3p
- hsa-miR-4668-5p
- hsa-miR-4696
- hsa-miR-4729
- hsa-miR-4760-3p
- hsa-miR-4777-5p
- hsa-miR-493-3p
- hsa-miR-495-5p
- hsa-miR-502-5p
- hsa-miR-507
- hsa-miR-511-3p
- hsa-miR-518d-5p
- hsa-miR-518e-5p
- hsa-miR-518f-5p
- hsa-miR-519a-5p
- hsa-miR-519b-5p
- hsa-miR-519c-5p
- hsa-miR-520c-5p
- hsa-miR-520g-5p
- hsa-miR-522-5p
- hsa-miR-523-5p
- hsa-miR-526a-5p
- hsa-miR-539-5p
- hsa-miR-548a-3p
- hsa-miR-548ag
- hsa-miR-548ai
- hsa-miR-548aj-5p
- hsa-miR-548ar-3p
- hsa-miR-548aw
- hsa-miR-548az-3p
- hsa-miR-548ba
- hsa-miR-548c-3p
- hsa-miR-548e-3p
- hsa-miR-548f-3p
- hsa-miR-548f-5p
- hsa-miR-548g-5p
- hsa-miR-548x-5p
- hsa-miR-557
- hsa-miR-5582-3p
- hsa-miR-5589-3p
- hsa-miR-5590-3p
- hsa-miR-5696
- hsa-miR-570-5p
- hsa-miR-579-3p
- hsa-miR-583
- hsa-miR-586
- hsa-miR-595
- hsa-miR-625-5p
- hsa-miR-648
- hsa-miR-664a-3p
- hsa-miR-664b-3p
- hsa-miR-6795-5p
- hsa-miR-6841-3p
- hsa-miR-6867-5p
- hsa-miR-6873-5p
- hsa-miR-6882-5p
- hsa-miR-6887-5p
